DODECANE
Homo sapiens, DSigDB

Evidence: PubChem bioassay activity

Targets (1):
- HSPB1 (heat shock protein family B (small) member 1)
